# 20158880-ST-a

Organism: Homo sapiens
Source: Enrichr library GeneSigDB
Set type: gene signatures transcribed from tables of published papers
Resource: https://pubmed.ncbi.nlm.nih.gov/22110038/

Genes (10):
- FOXN1 (forkhead box N1)
- IFT20 (intraflagellar transport 20)
- POLDIP2 (DNA polymerase delta interacting protein 2)
- PPY2P (pancreatic polypeptide 2, pseudogene)
- SARM1 (sterile alpha and TIR motif containing 1)
- SLC13A2 (solute carrier family 13 member 2)
- TMEM97 (transmembrane protein 97)
- TNFAIP1 (TNF alpha induced protein 1)
- VMA12 (vacuolar ATPase assembly factor VMA12)
- VTN (vitronectin)

Study: PMID:20158880
